Organism: Saccharomyces cerevisiae S288C
Source: Saccharomyces Genome Database phenotype annotations

Genes whose perturbation gives this phenotype (14):
- ADH1 (alcohol dehydrogenase ADH1): null, classical genetics PMID:33713103
- ALD4 (aldehyde dehydrogenase (NADP(+)) ALD4): overexpression, classical genetics, glucose (20%), inhibition of fermentation based on a 9.55% increase in residual sugar and reduced production of CO2 PMID:39462103
- ATG11 (autophagy protein ATG11): null, homozygous diploid PMID:24271183
- ATG8 (ubiquitin-like protein ATG8): null, homozygous diploid PMID:24271183
- BAT1 (branched-chain-amino-acid transaminase BAT1): null, classical genetics, glucose (20%) PMID:32776205; reduction of function, classical genetics, glucose (20%) PMID:32776205
- GAL83 (Gal83p): overexpression, classical genetics PMID:32571355
- GCR2 (Gcr2p): null, classical genetics PMID:15645478
- PGK1 (phosphoglycerate kinase): overexpression, classical genetics, low qCO2 and low qEthanol PMID:1580100
- PRX1 (thioredoxin peroxidase PRX1): null, classical genetics PMID:33036195
- SFA1 (bifunctional alcohol dehydrogenase/S-(hydroxymethyl)glutathione dehydrogenase): null, classical genetics PMID:33713103
- SIP1 (Sip1p): overexpression, classical genetics PMID:32571355
- SIP2 (Sip2p): overexpression, classical genetics PMID:32571355
- SUC2 (beta-fructofuranosidase SUC2): reduction of function, classical genetics, Measured as CO2 production by dough fermentation for 2h PMID:36201138
- TSA1 (thioredoxin peroxidase TSA1): null, homozygous diploid PMID:33036195

Phenotype: fermentative metabolism: decreased
Growth with energy derived from fermentation; growth on a fermentable carbon source such as glucose.
